# negative regulation of signaling (GO:0023057)

Organism: Drosophila melanogaster
Source: FlyEnrichr library GO Biological Process 2018
Set type: genes annotated to a Gene Ontology biological process

Genes (25):
- Nrk (Neurospecific receptor kinase)
- htl (heartless)
- Nlg2 (Neuroligin 2)
- Cad96Ca (Cadherin 96Ca)
- CG3277 (uncharacterized protein)
- CG10702 (uncharacterized protein)
- sty (sprouty)
- TkR99D (Tachykinin-like receptor at 99D)
- Apc2 (Adenomatous polyposis coli 2)
- dnt (doughnut on 2)
- drl (derailed)
- Drl-2 (Derailed 2)
- tor (torso)
- Ror (Ror)
- Egfr (Epidermal growth factor receptor)
- Eph (Eph receptor tyrosine kinase)
- Pvr (PDGF- and VEGF-receptor related)
- InR (Insulin-like receptor)
- Ddr (Discoidin domain receptor)
- Ret (Ret oncogene)
- sev (sevenless)
- Alk (Anaplastic lymphoma kinase)
- btl (breathless)
- Rdl (Resistant to dieldrin)
- Tie (Tie-like receptor tyrosine kinase)
